GO term: positive chemotaxis
Species: Macaca mulatta
Database: Gene Ontology annotations
Description: The directed movement of a motile cell or organism towards a higher concentration of a chemical.
Identifier: GO:0050918
Synonyms: chemoattraction
Parent terms: is a chemotaxis
Child terms with annotated genes: chemoattraction of axon (1)
Aspect: biological process
Evidence codes: IBA biological aspect of ancestor; IEA electronic annotation

Genes annotated directly (2):
- LGALS3 (galectin 3): involved in, IBA; IEA
- FGF10 (fibroblast growth factor 10): involved in, IBA; IEA

Genes annotated directly: involved in, IEA (23):
A0A1D5QGH4, ANGPT1, CCL3, CORO1A, CX3CL1, DEFB114, DEFB130B, DEFB4, FGF7, LOC114675435, LOC114676064, LOC114680396, LOC693962, LOC694235, LOC707363, MET, PGF, PTPRJ, SCG2, VEGFA, VEGFB, VEGFC, VEGFD

Further genes annotated to more specific terms (1):
WNT5A
